GO term: phloem glucosinolate loading
Species: Arabidopsis thaliana
Database: Gene Ontology annotations
Description: The process of loading glucosinolates into the sieve tube or companion cell of the phloem for long distance transport from source to sink.
Identifier: GO:0090449
Parent terms: is a phloem loading; is a glucosinolate transport
Aspect: biological process
Evidence codes: IMP mutant phenotype

Genes annotated directly (2):
- GTR1 (Major facilitator superfamily protein): acts upstream of or within, IMP PMID:22864417
- GTR2 (Major facilitator superfamily protein): acts upstream of or within, IMP PMID:22864417
